tRNA modification (GO:0006400)
Caenorhabditis elegans, WormEnrichr library Coexpression Predicted GO Biological Process 2018

Set type: genes predicted for the term from their co-expression with genes already linked to it

Genes (200):
natc-1, smgl-2, chl-1, znfx-1, mut-14, smg-3, wrn-1, iars-2, him-6, cua-1, madf-8, prde-1, ints-2, top-3B, npp-15, npp-16, rod-1, cku-70, gmps-1, rde-1, clh-6, trm-1, rbd-1, tra-2, R05D3.12,
glp-1, fbf-2, elpc-1, pms-2, dog-1, fcd-2, coh-4, hrde-1, tpp-2, K02F3.12, parg-1, mre-11, sun-1, drh-3, cec-10, immt-2, acl-11, xpo-3, nmy-2, nos-1, ocrl-1, mtm-1, gly-14, ife-5, fem-1,
puf-8, letm-1, apc-17, orc-1, clk-2, Y54E10A.11, smc-4, pole-1, alkb-8, apc-1, rtel-1, cdk-11.1, ddb-1, fan-1, hpr-17, Y48B6A.13, snpc-1.2, algn-8, got-2.1, exos-4.2, F56D2.2, F52C6.3, K10C3.5, glh-2, F44E7.4,
him-3, gex-3, hop-1, pold-1, vps-51, czw-1, him-1, npp-10, erl-1, vps-18, cin-4, klp-19, xpf-1, ufd-3, C17G10.1, F25G6.9, such-1, sdha-2, vars-1, spd-5, htp-3, eri-1, dna-2, shq-1, zyg-9,
exos-9, prmt-5, npp-14, sart-3, mog-7, npp-21, msh-6, atl-1, fzo-1, nprl-3, nsun-5, egl-45, cyp-31A3, msh-5, exo-3, ani-2, sep-1, rpn-5, npp-9, prg-1, smg-8, dkc-1, vha-7, ZK973.1, npp-6,
nfx-1, Y41C4A.9, puf-12, toe-1, pgap-1, Y45F10D.7, top-3A, spd-1, him-17, zwl-1, wago-4, mtcu-1, cogc-3, aap-1, rpl-11.1, drp-1, smgl-1, fdps-1, rpn-2, ipla-3, hira-1, mlst-8, phka-1, Y53C12B.1, mtg-1,
acl-6, dis-3, gop-1, tbcd-1, chin-1, ego-1, coh-3, trr-1, met-2, gro-1, scc-1, nud-1, F26F2.7, nrde-1, aspm-1, mut-7, mtrf-1L, mtr-4, nop-1, zipt-7.1, rrf-3, fbf-1, rad-50, cep-1, uba-1,
K05C4.5, cas-2, ima-2, polq-1, mdt-17, xpb-1, tbck-1, mars-1, T16G12.6, tim-1, nol-10, K12D12.5, lars-1, msh-2, gla-3, rha-2, inx-14, T12C9.7, catp-6, parn-1, F52C12.2, nol-9, nrde-2, vps-16, exo-1
